Set: SOX6
Organism: Mus musculus
Source: Enrichr library JASPAR PWM Mouse 2025
Set type: genes with a predicted binding motif of a transcription factor near the promoter
Resource: https://jaspar.elixir.no/

Genes (2500):
Aadacl4, Aamdc, Aanat, Aars1, Aars2, Aasdh, Abca13, Abca9, Abcb4, Abcf2, Abo, Abra, Abraxas2, Acd, Ackr4, Acod1, Acot1, Acot9, Acp5, Acsl5, Acsl6, Actl6b, Actmap, Actr1a, Actr1b,
Actrt1, Actrt3, Acy1, Adam20, Adam21, Adam28, Adam30, Adamts6, Adamts8, Adamtsl2, Adat3, Adcyap1r1, Adgb, Adgrf5, Adgrg2, Adgrg4, Adhfe1, Adipor2, Adprhl1, Afap1, Ager, Agfg1, Agfg2, Aggf1, Agmo,
Agr3, Agrp, Agxt, Agxt2, Ahsg, Aifm2, Aire, Ak1, Ak2, Ak8, Akap14, Akap3, Akap5, Akap6, Akirin2, Akna, Akr1b1, Akr1b10, Akr1c6, Aldh1a1, Aldh3a1, Aldh3b2, Alkal1, Alkbh8, Alpk3,
ALPP, Alyref, Ambra1, Amdhd1, Amn, Amtn, Ang, Angpt1, Angptl3, Ankar, Ankef1, Ankfy1, Ankhd1, Ankrd34c, Ankrd37, Ankrd45, Ankrd65, Ankrd9, Ankub1, Ano6, Ano7, Antxr1, Antxrl, Anxa11, Aoc1,
Aoc3, Ap1m2, Ap3b2, Ap5b1, Ap5m1, Apcs, Apex2, Aph1a, Aplnr, Apoa4, Apoc1, Apol7a, Apool, AQP12B, Aqp9, Arap2, Arfgef3, Arhgap36, Arhgap9, Arhgef33, Arhgef37, Arhgef38, Arhgef6, Arhgef7, Arl14epl,
Arl3, Arl5b, Arl9, Armc10, Armcx3, Armh2, Armh4, Arpc1a, ARPIN-AP3S2, Arpp19, Arrdc5, Art3, Art4, Asb11, Asb18, Asf1a, Asl, Aspm, Asrgl1, Astl, Atat1, Atf7ip, Atf7ip2, Atg10, Atg4a,
Atg7, Atg9b, Atl3, Atosb, Atp10d, Atp12a, Atp13a2, Atp1a2, Atp1b4, Atp5f1b, ATP5MGL, Atp6ap1, Atp6v1h, Atpaf1, Atxn10, Atxn7, Atxn7l3b, Aven, Awat2, B2m, Babam1, Baz1a, Bbs10, Bbs12, Bcap29,
Bcas1, Bche, Bcl11a, Bcl11b, Bcl2a1a, Bcl2l15, Bcl3, Bcl7a, Bco1, Bcor, Bend3, Bend7, Bglap, Bicra, Bin2, Bmp2, Bmx, Bnip5, Borcs5, Borcs8, Bpifa1, Bpifb3, Brcc3, Brd3, Brms1l,
Brsk1, Bspry, Btk, Btn2a2, Btnl2, Btnl9, Bub1b, Bud23, C1d, C1qtnf1, C1qtnf4, C4a, C8g, Ca2, Cables2, Cabp2, Cabp5, Cabyr, Cachd1, Cacna1f, Cacna1s, Cacng1, Cacng6, Cacng8, Calcrl,
Cald1, CALML5, Calr, Capstert, Capza1, Capza3, Cask, Casp1, Casp12, Casp8ap2, Cass4, Catsper1, Catsperg2, Cblif, Cbln2, Cbr1, Cby3, Cc2d2a, Ccbe1, Ccdc13, Ccdc137, Ccdc141, Ccdc146, Ccdc169, Ccdc184,
Ccdc195, Ccdc201, Ccdc22, Ccdc33, Ccdc50, Ccdc54, Ccdc62, Ccdc73, Ccdc81, CCL21, CCL23, Ccl24, Ccl27a, CCL4L2, Ccnb2, Ccnd3, Ccnh, Ccni, Ccr1, Ccr7, CCT8L2, Cd109, Cd151, Cd1d1, Cd200r1,
Cd209a, Cd226, Cd24a, Cd300e, Cd300lf, Cd320, Cd3d, Cd3e, Cd40lg, Cd47, Cd59a, Cd63, Cd81, Cd96, Cdc123, Cdc42se1, Cdc5l, Cdca8, Cdh12, Cdh15, Cdh18, Cdh19, Cdh20, Cdh9, Cdhr2,
Cdipt, Cdkl2, Cdkn2b, Cdpf1, Cds2, Ceacam19, CEACAM21, Celf2, Celsr3, Cenpa, Cenpe, Cenpk, CENPS-CORT, Cenpt, Cep135, Cep170, Cep192, Cerkl, Cers1, Ces1g, CES2, CES3, Cetn1, Cetn2, Cfap410,
Cfap45, Cfap65, Cfap77, Cfap96, Cfb, Cfh, Cfhr1, Cflar, Chadl, Champ1, Chchd2l2, Chchd4, CHD9NB, Chek2, Chfr, Chga, Chia1, Chic1, Chit1, Chl1, Chrna5, Chrna6, Chrnb1, Chrnb2, Chrnb3,
Chst15, Cideb, Cimap1d, Cimip4, Cks1b, Clasp1, Clca2, CLCA4, Clcnka, CLDN34, Cldn6, Cldnd1, Clec10a, Clec2d, CLEC4C, Clec4d, Clec4e, Clec5a, Clic1, Clic4, Clic5, Clk4, Clnk, Clrn2, Clu,
Clvs1, Cma1, Cmklr1, CMTM2, Cmtm5, Cnep1r1, Cnfn, Cnga4, Cnmd, Cnot6, Cnot9, Cnpy2, Cnrip1, Cntn3, Cntn4, Coasy, Cobl, Col20a1, Col23a1, Col26a1, Col27a1, Commd8, Commd9, Comp, Cope,
Copg1, Cops2, Cops4, Cops6, Cox5b, Cox6a2, Cox6b2, Cox7a1, Cp, Cpa5, Cpeb3, CPHXL, Cpq, Cpsf4l, Cpsf6, Crabp2, Cracr2b, Crb1, Crb2, Creg2, Crisp3, Crk, Crppa, Crtac1, Cryab,
Crybb2, Crygs, Csdc2, Csf2rb, Csmd3, Csn1s1, Csnk2a2, Csrp1, Csrp3, Cst3, CST9L, Csta1, Cstpp1, CTAG1B, Ctc1, Ctf1, Ctla4, Ctnnb1, Ctr9, Ctrl, Ctxnd1, Cul5, Cwc22, Cwf19l2, Cwh43,
Cx3cr1, Cxadr, Cxcl10, Cxcl3, Cxcr6, Cxxc1, Cyb5rl, Cybb, Cyld, Cyp11a1, Ahrr, CYP21A2, Cyp27a1, CYP2J2, Cyp2s1, CYP3A5, CYP4F12, CYP4F2, CYP4F22, CYP4F8, D130043K22Rik, Daam1, Dab2ip, Dapp1, Dbx2,
Dcaf1, Dcph1, Dct, Dctn3, Dctn6, Dcun1d4, Dcx, Ddah2, Ddc, Ddi1, Ddi2, Ddx46, Ddx49, Decr1, Dedd, Defa6, DEFB105B, DEFB113, DEFB132, DEFB135, Dennd1c, Dennd3, Dennd4b, Depdc5, Derl3,
Desi2, Dgat2l6, Dgkb, Dgkd, Dgke, Dido1, Dipk1b, Dipk1c, Disp2, Dkk2, Dlg1, Dlx1, Dmap1, Dmtf1, Dnaaf3, Dnaaf6, DNAH7, Dnai7, Dnajb1, Dnajb14, Dnajb7, Dnajc15, Dnajc18, Dnajc2, Dnajc25,
Dnajc28, Dnajc9, Dnal4, Dnm2, Dnttip1, Dock2, Dohh, Dok7, Dpep1, Dppa2, Dpy30, Dpyd, Dpysl3, Drc1, Drg2, Dsc3, Dsg1a, Dtd1, Dtna, Dtwd1, Duoxa1, Dusp10, Dusp12, Dux, Dvl3,
Dync1i2, Dync2li1, Dynlrb2, DYNLT1, DYNLT2, Dyrk1b, Dyrk2, Dzip1, E2f5, Ear3, Echdc1, Ecm2, Edc3, Eddm13, Eddm3b, Edem3, Edil3, Edn1, Eef1g, Eef2, Eeig1, Efcab3, Efcab8, Efcab9, Efhd1,
Eftud2, Egf, Egfl7, Egr3, Ehd3, Ei24, Eid2, Eif1ax, Eif2b3, Eif2d, Eif3b, Eif3j1, Eif4a2, Eif4a3, Eif4ebp3, Eif4h, Elac2, Elane, Ell2, Elovl6, Elp6, Emilin1, En1, Endog, Endov,
Enkur, Eno3, Enpp3, Entpd8, Hlf, Epha10, Ephx4, Eprs1, Eps15, Epsti1, Epx, Eqtn, Ercc3, Ercc5, Ergic1, Eri1, Erich4, Ermap, Ermard, Erp27, ERVFRD-1, Esr2, Ess2, Esyt2, Etfa,
Etfrf1, Etv1, Etv2, Etv4, Eva1a, Exo1, Exoc4, Exoc5, Eya1, F12, F13a1, F13b, F2r, F2rl2, F9, Faap20, Fabp12, Fabp5, Fabp9, Fam110a, Fam110d, Fam124b, Fam13a, Fam13c, Fam163a,
Fam169a, Fam171a1, Fam185a, Fam187a, Fam204a, Fam216b, Fam217a, Fam227b, Fam229b, Fam237a, Fam240a, Fam50b, FAM9B, Fancl, Far2, Fasn, Fastkd1, Fate1, Faxdc2, Fbf1, Fblim1, Fbln1, Fbxl13, Fbxl15, Fbxl19,
Fbxl4, Fbxl5, Fbxo32, Fbxw20, Fbxw8, Fcamr, Fcmr, Fcna, Fdcsp, Fem1c, Ferry3, Fetub, Fgd3, Fgf21, Fgf22, Fgf3, Fgf7, Fhip1a, Fhl5, Filip1, Fjx1, Fkbp14, Fkbp9, Flnc, Flrt2,
Fmnl3, Fmo3, Fmo4, Fmod, Fndc10, Fndc9, Fnip1, Folr2, Foxd3, Foxl3, Foxred1, Fpr2, Frmd4a, Frmpd2, Frmpd3, Frmpd4, Fsbp, Fscb, Fstl5, Fth1, FTL, Ftmt, Fundc2, Fyb1, Fyb2,
Fzd9, Gaa, Gab2, Gabarap, Gabra6, Gabrr3, Gad1, Gal3st3, Gal3st4, Galk1, Galnt1, Galnt18, Galntl5, Galp, Gapdh, Garin2, Garin4, Gask1b, Gatad1, Gatad2b, Gatm, Gc, Gbp2, Gbp6, Gcc1,
Gcg, Gclm, Gcnt3, Gcsam, Gdap1, Gdnf, Gdpd3, Gemin2, Gfm1, Gfus, Gga1, GGTLC1, Ghrh, Ghrl, Gigyf1, Gimap1, Gimap4, Gimap8, Gipc1, Git2, Gja1, Gjb4, Gk2, Gkn1, Gli3,
Glipr1l1, Glis1, Glmp, Glrb, Glrx3, Glt6d1, Glyat, Cycs, Gm14569, Gml, Gmnc, Gmppa, Gnb5, Gng2, Gng7, Gnl3, Gnrh1, GOLGA8B, GOLGA8G, Gon7, Gorab, Gpatch2l, Gpatch4, Gpc2, Gpc6,
Gpm6a, Gpn1, Gpr179, Gpr18, Gpr183, Gpr21, Gpr33, Gpr82, Gprc5a, Gpsm1, Gpx6, Gramd2a, Grb10, Grb14, Grb7, Greb1, Gria3, Grid2, Grifin, Gripap1, Grk1, Grn, Gsap, Gsdma, Gsdmc,
Gsdme, Gse1, Gstk1, Gstm1, Gstm2, Guca2b, Gucy1a2, Guf1, GYPE, Gys2, Gzma, Gzmb, Gzmk, H1f3, H2ab2, H2al3, H2bc13, H2bc4, H3-4, H3Y2, H4C15, Hace1, Hagh, Hamp, Havcr1,
Hax1, HBA2, HBE1, Hbs1l, Hc, Hcar1, Hcls1, Hdac1, Hdac11, Hdac4, Hdac7, Hdgfl3, Hdhd2, Heatr1, Heatr4, Heatr9, Heca, Hemgn, Hemk2, Hepacam2, Hephl1, Hes5, Hexa, Hexb, Hfe,
Hgsnat, Hikeshi, Hipk4, HLA-DOA, HLA-DOB, Hmcn1, Hmgb4, Hmgcs1, Hmgn3, Hnf1a, Hnrnpm, Homer1, Homer3, Hormad1, Hoxa10, Hoxb1, Hoxb2, Hoxb3, Hoxb7, Hoxb8, Hoxc5, Hoxc6, Hoxd12, Hpd, Hpse2,
Hrc, Hrh4, Hrob, Hs3st1, Hs3st2, Hsd17b12, Hsd17b13, Hsd17b4, Hsd17b6, Hsd3b1, HSFY1, Hsp90aa1, Hspa13, Hspa1b, Hspb1, Hspb9, Hspbap1, Htr2a, Huwe1, Hvcn1, Hyal2, Iapp, Icos, Idh3b, Idi2,
Ido2, Ier3, Ier3ip1, Iffo1, Ifi211, Ifih1, Ifna7, Ifne, Ifrd2, Ift38, Ift43, Ift56, Ift70b, Ift80, Iftap, Igf2, Igfbp4, Igfbp6, IGFL4, Igsf3, Ikzf2, Il10rb, Il12a, Il17f, Il17ra,
Il17rb, Il18rap, Il19, Il1rap, Il1rapl1, Il1rl1, Il2, Il20ra, Il21, Il22ra1, Il23r, Il24, Il25, Il2ra, Il3, Il34, Impa1, Impact, Impdh2, Inhca, Ino80c, INS, Insm1, Ints10, Ints8,
Intu, Ipcef1, Iqcf3, Iqck, Iqgap1, Irak3, Irgm1, Itga6, Itga7, Itgb8, Itgbl1, Itih6, Itln1, Itm2c, Itpa, Ivns1abp, Izumo3, Jade1, Jagn1, Jakmip1, Jakmip2, Jarid2, Jcad, Jkamp, Josd2,
Kank3, Kansl2, Kat5, Katnal1, Katnal2, Kcna2, Kcna3, Kcne2, Kcnh1, Kcnj1, Kcnj11, Kcnj16, Kcnj2, Kcnk16, Kcnmb3, Kcnq1, Kcnq2, Kcnt2, Kctd14, Kdelr2, Kel, Kera, KHDC1L, Kif20b, Kif21b,
Kif5c, Kif7, Kirrel3, Kiz, Klc4, Klf11, Klf18, Klf4, Klhdc10, Klhl18, Klhl25, Klhl38, Klk1, Klrb1, Klrc1, Knop1, Knstrn, Kpna2, Kpna7, Krt15, Krt18, Krt222, Krt28, Krt35, Krt40,
Krt5, KRT6C, KRTAP10-11, KRTAP13-2, KRTAP13-3, Krtap29-1, Krtap3-3, Krtap4-1, KRTAP4-12, KRTAP4-3, KRTAP4-5, KRTAP5-11, Krtap5-2, Ky, L1cam, Lamtor1, Lamtor4, Lancl2, Laptm4a, Laptm4b, Large2, Larp7, Lars2, LCE7A, Lcn2,
Lcp2, Ldha, Ldhal6b, Ldhc, Lect2, Lelp1, Leng1, Letm1, Lgals3, Lgsn, Lhpp, Lhx8, Lifr, LILRB5, Lim2, Limd2, Lims2, Lingo4, Lipc, Lipf, Litaf, Litafd, Llgl1, Lman2l, Lmbrd1,
Lmo3, Lmod1, Lmod2, Lnp1, LOC107987479, LOC112694756, Lonp1, Loxl1, LPA, Lpgat1, Lpin3, Lrch1, Lrif1, Lrig3, Lrit2, Lrit3, Lrpprc, Lrrc10, Lrrc20, Lrrc30, Lrrc45, Lrrc47, Lrrc75b, Lrrc8d, Lrrcc1,
Lrrfip1, Lrrn3, Lrrn4cl, Lrrtm2, Lrrtm3, Lsamp, Lsp1, Ltb4r2, Ltbp1, Ltbp3, Ltbr, Luc7l, Lum, Lurap1l, Ly6g5c, Ly6g6f, Ly6l, LY6S, Ly96, Lyg1, Lyg2, Lyplal1, Lysmd3, Lyst, Lyve1,
Lyz1, Lzic, Lzts1, Mab21l1, Macrod2, Mad2l2, Maff, Magea10, Mageb2, Mageb6-ps, Maged2, Magel2, Maip1, Maml2, Man2c1, Manba, Manea, Map3k14, Map3k19, Map4k2, Map4k4, Mapre2, Mapre3, Marchf1, Marco,
Marcol, Marf1, Masp1, Mat2b, Matr3, MBD3L5, Mbd4, Mbnl2, Mbtps2, Mcat, Mcidas, Mdm4, Mecr, Med10, Med12, Med16, Med23, Med9, Meig1, Meis3, Melk, Mep1b, Mettl22, Mettl23, Mettl5,
Mex3a, Mfsd11, Mga, Mgam, Mgat4a, Mia3, Mical1, Mical3, Micall2, Micos10, Mid2, Minar2, Mindy1, Mindy4, Mipol1, Mkks, Mkln1, Mkrn3, Mlf1, Mlh3, Mllt11, Mllt6, Mmab, Mmachc, Mmp12, Mmp27,
Mmrn2, Mob3c, Mobp, Mocos, Morn2, Morn3, Morn4, Mospd1, Moxd1, Mpc1, Mpeg1, Mpg, Mplkip, Mpp3, Mpp4, Mpped1, Mpz, Mpzl2, Mpzl3, Mrc2, Mre11a, Mrgprx1, Mrnip, Mroh1, Mroh9,
Mrpl24, Mrpl30, Mrpl32, Mrpl33, Mrpl37, Mrpl38, Mrpl39, Mrpl40, Mrpl41, Mrps17, Ms4a12, Ms4a14, Ms4a2, MS4A4E, Ms4a5, Ms4a8a, Msantd5, Msln, Mag, Mtcl3, Mtf2, Mtfr1, Mtfr2, Mthfd2l, Mtmr2,
Mtrf1, Mtus2, Muc13, Muc19, Musk, Mustn1, Mxi1, Mycbp, Myd88, Myef2, Myh11, Myh14, Myh3, Myh7b, Myl3, Myo15b, Myo16, Myo18b, Myo3a, Myo5a, Myo7a, Myo9a, Myod1, Myrfl, N4bp2,
Naa20, Naa30, Nadk, Naf1, Naif1, Nanos3, Napsa, Nars2, Nasp, Nat10, Nat14, Nat8, Nbdy, Nceh1, Ncf2, Ncoa4, Nde1, Ndnf, Ndp, Ndufa2, Ndufc2, Ndufs7, Neb, Nectin1, Nectin2,
Nectin4, Nek6, Neurod1, Neurod6, Nfe2l3, Ngfr, Nhlrc1, Nhsl1, Nhsl2, Niban2, Niban3, Nicn1, Nid2, Nif3l1, Nipsnap3a, Nkain4, Nkapl, Nkg7, Nkpd1, Nkx2-1, Nkx2-6, Nlrp1a, NLRP2B, Nlrp4e, Nmnat1,
Nmnat3, Nmrk1, Nnt, Noct, Nodal, Nol7, Nono, Nop58, Npc1, Npc2, Nppc, Npr2, Npsr1, Npy1r, Nqo2, Nr0b1, Nr1i2, Nr2e3, Nrxn3, Nsfl1c, Nsun6, Ntn5, Ntsr2, Nub1, Nubp2,
Nudcd2, Nudt13, Nudt16l1, Nudt19, Nudt5, Nufip2, Nup205, Nup35, Nup42, Nup43, Nup50, Nup93, Nutf2, Nutm1, Nxf2, Nxpe2, Nyap2, Oas1b, Obp2b, Odam, Oga, Ogt, Oit3, Olfm4, Olfml2b,
Olig3, Opn5, Oprl1, Optc, Or10a2, Or10a3, Or10ad1, OR10AG1, OR10G2, Or10g9, OR10H2, Or10p1, Or10q1, Or10v1, Or10w1, Or10x1, OR11A1, Or11h4, Or13d1, Or13g1, OR13H1, OR14A2, OR14C36, Or14j1, OR1A2,
Or1j4, Or1m1, Or1n1, OR2A1, Or2a12, Or2a14, OR2A2, Or2ag2, Or2f2, Or2h1, OR2J2, Or2k2, Or2t35, OR2T5, OR2T7, OR2T8, Or2w3, Or2y1, Or3a1, OR4A16, Or4b1, Or4c11, Or4c12, Or4c15, OR4C16,
OR4C45, OR4C46, OR4C6, Or4d1, Or4d10, Or4d2, Or4d6, Or4e1, Or4f17, OR4F29, Or4f6, Or4k1, Or4k15, Or4l1, Or4n5, Or4s2, OR4X2, Or51a7, Or51b6, Or51d1, Or51e1, Or51f1, Or51g1, Or51i1, Or51l1,
Or51m1, Or51q1, Or51s1, Or52a5, Or52b4, OR52E6, OR52I1, Or52n2, Or52n4, Or52n5, Or52r1, Or56b1, OR56B4, OR5A2, OR5AC2, Or5al1, Or5an1, Or5ar1, Or5as1, Or5au1, Or5b12, Or5b3, Or5d14, Or5d16, Or5d18,
Or5d3, OR5H15, Or5k3, OR5K4, OR5L1, OR5M1, Or5m11, Or5m8, Or5m9, OR5P2, OR5T2, OR5T3, Or5v1, Or6b1, Or6b3, Or6c1, Or6c6, Or6c68, Or6c70, Or6c76, Or6k2, Or6s1, Or6x1, OR7A17, OR7C2,
OR7D4, OR7E24, OR7G1, OR7G2, OR7G3, Or8a1, Or8b12, Or8d1, Or8d2, OR8G3, OR8G5, OR8H3, Or8i2, Or8k1, Or8k3, OR8K5, Or9g4, Or9i1, Or9k2, Or9q1, Or9q2, Orai1, Orm2, Ormdl2, Osbpl7,
Osr2, Ostf1, Otoa, Mia, Otos, Ovgp1, Ovol3, Oxa1l, Oxct1, Oxct2a, Oxgr1, Oxld1, P2ry12, P2ry13, P4ha1, Pacc1, Pagr1a, Paip2, Pak1ip1, Pappa2, Pard3, Parm1, Pax1, Pbrm1, Pbxip1,
PCDH11Y, Pcdh15, Pcdha4, Pcdha9, Pcdhb4, Pcdhb5, Pcdhb9, Pcdhga1, Pcdhga11, Pcdhga12, Pcdhga5, Pcdhgb6, Pcdhgb7, Pcgf3, Pcmtd1, Pcmtd2, Pcnx4, Pcolce2, Pcp2, Pcp4, Pcsk6, Pcyox1, Pdcd1lg2, Pdcd4, Pde6a,
Pdgfc, Pdhb, Pdia6, Pdilt, Pdxp, Pdzd11, Pdzd2, Pdzrn4, Pebp4, Pelo, Pemt, Pepd, Pes1, Pex11b, Pex11g, Pex5, Pex6, Pfdn5, Pgap3, Pggt1b, Pgk1, Pgk2, Pgm1, Phex, Phf1,
Phf11, Phf20l1, Phlda1, Phox2a, Phykpl, Pi15, Pias1, Pid1, Pigk, Pigp, Pigs, Pik3c3, Pimreg, Pin4, Pipox, Pir, Pitrm1, Pitx2, Piwil1, Piwil4, Pkd1l2, Pkd2l2, Pkia, Pkig, Pkmyt1,
Pla2g4b, Pla2g5, Pla2g7, Plagl1, Plcb1, Plcb4, Plcl1, Plcxd2, Plekha6, Plekhb2, Plekhg5, Plekhg6, Plekhm3, Plekhs1, Plin1, Plp1, Plpp2, Plpp5, Plpp6, Plppr2, Plppr5, Plscr1, Pm20d1, Pmel, Pmfbp1,
Pmvk, Pnkd, Pnma8c, Pnpla8, Pnpt1, Poc1a, Pofut3, Pole4, Polr2c, Polr2m, Popdc3, Potefam1, Pou2af2, Pou2f2, Pou2f3, Pou5f2, Pparg, Ppef2, Ppfia2, Ppie, Ppig, Ppil3, Ppm1a, Ppm1f, Ppm1j,
Ppm1l, Ppp1ca, Ppp1r11, Ppp1r17, PPP1R2B, PPP1R2C, Ppp1r42, Ppp1r9b, Ppp2r5c, Ppp4c, Ppt2, Ppwd1, Pram1, PRAMEF7, Prap1, Prc1, Prdm1, Prdx4, Prdx5, Preb, Prelid1, Prelid3a, Prickle3, Prkar2a, Prkcb,
Prkcq, Prkd2, Prl, Prmt3, Procr, Proz, Prpf19, Prpf8, Prph2, Prps1l1, Prpsap1, Prr11, Prr18, Prss16, Prss2, Prss23, Prss35, Prss48, Prss50, Prss51, Psat1, Psca, Psd2, Pskh1, Psma3,
Psma7, Psma8, Psmc1, Psmc2, Psmd10, Psmd7, Psmd9, Psmf1, Psmg3, Ptdss2, Ptgds, Ptger2, Ptges, Ptges2, Ptges3, Pth1r, Pth2r, Ptk2b, Ptn, Ptpn21, Ptprh, Pwp1, PWWP4, Pxdn, Pxmp2,
Pygl, Qars1, Qpct, Qrich2, Qrsl1, Qtrt2, R3hdml, Rab11fip2, Rab19, Rab29, Rab3a, Rab3ip, Rab5if, Rabl2, Rad51ap1, Rad51b, Radx, Rag1, Ramp1, Ranbp2, Rarres2, Rasl12, Rassf6, Rb1cc1, Rbbp9,
Rbm12b1, Rbm15, Rbm17, Rbm18, Rbm25, Rbm41, Rbm47, Rbm4b, Rbm8a, RBMY1D, Rcan1, Rcbtb2, Rccd1, Rcl1, Rcsd1, Rdh12, Rdh16, Redic1, Reep4, Reep5, REG1A, REG1B, Relb, Resp18, Retnlb,
Rfc2, Rftn2, Rgs10, Rgs12, Rgs18, Rgs3, Rgs8, Rhag, Rhbdl2, Rhoj, Rimbp2, Riok2, Ripply1, Ripply3, Rlim, Rmnd1, Rnase1, Rnase12, Rnase9, Rnaseh1, Rnasel, RNASET2, Rnf10, Rnf103, Rnf138,
Rnf145, Rnf17, Rnf182, Rnf19a, Rnf212b, Rnf43, Rnf5, Rnf7, Rnls, Rora, Rorb, Rpgrip1, Rpl10l, Rpl29, Rpl35, Rplp1, Rpn1, Rpp21, Rps6ka2, Rps6ka3, Rps6kc1, Rpsa, Rrp1b, Rrp9, Rsbn1l,
Rsf1, Rskr, Rsph10b, Rsph4a, Rtn4ip1, Rtp2, Rtp3, Rubcnl, Rufy4, Rundc3a, Runx2, Rxra, Ryk, S100a2, S100a9, S100z, Sac3d1, Sack1c, Samd14, Samd15, Samd3, Sass6, Saxo1, Sbds, Sbk3,
Scaf8, Scamp3, Scamp4, Scara5, Cd36, Scgb3a1, Scgb3a2, Scn2b, Scoc, Scube3, Sdhaf4, Sdhc, Sec11c, Sel1l2, Selenon, Selenop, Selplg, Sem1, Sema3g, Sema5b, Senp2, Senp8, Sephs1, Septin1, Septin9,
Serinc1, SERPINA1, Serpina1f, SERPINA3, Serpina7, Serpina9, SERPINB1, SERPINB3, Serpinb6a, Serpinb9, Sertad1, Sesn3, Sez6, Sft2d3, SFTPA2, Sftpc, Sftpd, Sgca, Sgk1, Sgpp2, Sgta, Sh2d1b1, Sh3bgrl2, Shisal2b, Shld1,
Shroom4, Siglec15, Siglece, Siglecl1, Sin3a, Sinhcaf, Sirpb1a, Sirt4, Skap1, Skp1, Slc10a3, Slc12a3, Slc13a1, Slc17a4, Slc22a8, SLC22A9, Slc24a1, Slc25a14, Slc25a18, Slc25a2, Slc25a22, Slc25a23, Slc25a24, Slc25a30, Slc25a45,
Slc26a6, Slc26a9, Slc27a2, Slc28a2, Slc2a10, Slc2a12, Slc34a3, Slc35a2, SLC35E2B, Slc36a1, Slc36a4, Slc37a4, Slc38a1, Slc39a1, Slc39a8, Slc3a2, Slc43a3, Slc45a1, Slc4a3, Rft1, Slc5a12, Slc5a2, Slc5a9, Slc66a2, Slc6a16,
Slc6a20b, Slc7a11, Slc7a6, Slc9a4, SLCO1A2, SLCO1B1, Slco1c1, SLCO6A1, SLFN11, SLFN12L, Sltm, Slx4ip, Smarcad1, Smc4, Smco1, SMIM10L2B, Smim11, Smim18, Smim23, Smim29, Smim3, Smim40, Smim43, Smim44, Smim45,
Smim8, Smoc2, Smpd4, Smpdl3a, Smpdl3b, Smpx, Smtnl1, Snap23, Snapc5, Snca, Snrk, Snrnp200, Snrnp35, Snrpb, Snrpb2, Snrpc, Sntn, Snw1, Snx3, Snx32, Socs4, Socs6, Sod2, Sod3, Sord,
Sos2, Sox1, Sox10, Sox6, Sp140, Spaca5, Spag9, Spam1, Sparcl1, Spart, Spata21, Spata24, SPATA31F1, Spata31g1, Spata31h1, Spata45, Spata6, Spata6l, Spata9, SPDYE21, Spi1, SPIN2B, Spink1, SPINK9, Spint4,
Spire2, Spmap1, Spmap2l, Spmip10, Spmip3, Spmip6, Spo11, Spock2, Spop, Sptlc3, Spx, Srcap, Add1, Srfbp1, Srpk1, Srrm2, Srxn1, Ssbp4, Ssc4d, Ssh2, Ssu2, Ssx2ip, SSX4B, ST20-MTHFS, St6galnac1,
Stambpl1, Stat4, Stau2, Stimate, Stk11ip, Stk38, Stmn1, Stpg3, Strc, Stx19, Stx1b, Stx4a, Styx, Sub1, Suclg1, SULT1C3, Sult2a1, Sun2, Sun5, Svs3a, Sycn, Sycp3, Syndig1, Syne1, Syne2,
Syngr2, Syt12, Syt13, Syt17, Syt3, Syt5, T, Tac4, Taco1, Tada3, Taf1b, Taf1d, Tagap, Tank, Taok3, Tars3, TAS2R1, TAS2R10, TAS2R13, Tas2r139, TAS2R14, Tas2r142-ps5, Tas2r146-ps1, TAS2R3, TAS2R41,
TAS2R7, Tbc1d1, Tbc1d12, Tbc1d25, Tbc1d8b, Tbl1x, Tbx22, Tbxas1, Tceal6, Tceanc, Tcf20, Tcf7l2, Tchh, TCL1B, TCP10L, Tcp11l2, Tecr, Tecrl, Tekt4, Polk, Tes, Tet1, Tex12, Tex13b, Tex13d,
Tex19.1, Tex22, Tex29, Tex35, Tex50, Tex55, Tfap2b, Tfap2d, Tg, Tgfbr3l, Thbs3, Them4, Them5, Them6, Thnsl1, Thnsl2, Thoc7, Thra, Tie1, Timm10b, Timm21, Timm22, Tinagl1, Tlcd4, Tle5,
Tlr1, Tlr8, Tlr9, Tm4sf1, Tm4sf4, Tma16, Tmed1, Tmed10, Tmed9, Tmem120a, Tmem144, Tmem154, Tmem156, Tmem160, Tmem163, Tmem182, TMEM191B, Tmem192, Tmem204, Tmem217, Tmem220, Tmem229b, Tmem236, Tmem248, Tmem267,
Tmem35b, Tmem38b, Tmem40, Tmem41b, Tmem52b, Tmem70, Tmem71, Tmem86a, Tmem86b, Tmem95, Tmigd1, Tmprss12, Tmprss3, Tmprss4, Tmprss7, Tmsb10, Tmt1a, Tnfaip6, Tnfrsf11a, Tnfrsf11b, Tnfrsf21, Tnfrsf8, Tnfsf10, Tnfsf4, Tnip3,
Tnmd, Tnn, Tnnt2, Tnp1, Tnp2, Top3b, Tpgs1, Tpm1, Tpp2, Tprg1, Tpsb2, Tpsg1, Tpte, Traf3ip2, Traf4, Traf6, Traip, Trak1, Tram1l1, Trappc4, Trappc8, Trat1, Treh, Treml2, Treml4,
Trib1, Trim13, Trim28, Trim40, Trim42, Trim43b, Trim5, Trim54, TRIM6-TRIM34, Trim8, Triml2, Triobp, Trit1, Trmt13, Trmt44, Trmt9b, Trp53rkb, Tspan3, Tspan32, Tspan33, Tspan8, Tspo, Tspo2, Tspoap1, Tspyl1,
Tssc4, TSSK1B, Tssk3, Ttc14, Ttc21b, Ttc22, Ttc27, Ttc6, Ttc9, Ttc9b, Ttll7, Ttr, Tub, Tuba1a, Tubb3, Tubb4a, Tube1, Tubg2, Twsg1, Txk, Txn2, Txndc12, Txndc15, Tyk2, Tyw1,
Ubald2, Ubap1, Ubap1l, Ube2e1, Ube2e2, Ube2i, Ube2q1, Uba52, Ubl4a, Ubl7, Ubp1, Ubqln2, Ubxn10, Ubxn7, Uchl3, Ucma, Ucn2, Ucn3, Ucp3, Ufsp2, UGT1A3, Ugt1a6a, Ugt1a7c, Ugt3a2, Uhrf1,
Unc45a, Unc79, Uncx, Upk3a, Upp1, Uqcrc1, Urad, Ushbp1, Usp4, Usp50, Usp9x, Usp9y, Uty, Uxt, Vbp1, Vcam1, Vdac1, Vdac2, Vdr, Vgll2, Vil1, Virma, VN1R4, VN1R5, Vpreb1a,
Vpreb3, Vps13c, Vps33b, Vps35l, Vps39, Vps4a, Vps4b, Vps50, Vps72, Vsig2, Vstm2b, Vstm5, Vti1b, Vtn, Vwa8, Wars2, Was, Washc4, Wasl, Wbp2, Wdr11, Wdr18, Wdr19, Wdr20, Wdr45,
Wdr6, Wdr82, Wdr88, Wfdc12, Wfdc3, Wfdc8, Whamm, Whr1, Wipf3, Wipi2, Wiz, Wtap, Xab2, Xaf1, Xcr1, Xkr5, Xkr8, Xkr9, Xpnpep2, Xrcc1, Xrcc6, Ybx2, Ylpm1, Ythdc1, Ythdf2,
Ywhab, YY1AP1, Zbbx, Zbtb3, Zbtb35, Zbtb39, Zbtb4, Zc2hc1c, Zc3h12b, Zc3h12d, Zc3h4, Zcchc12, Zdbf2, Zdhhc11, Zdhhc19, Zdhhc9, Zfhx3, Zfhx4, Zfp1, Zfp12, Zfp128, Zfp185, Zfp207, Zfp212, Zfp239,
Zfp260, Zfp280d, Zfp410, Zfp414, Zfp462, Zfp474, Zfp524, Zfp532, Zfp536, Zfp553, Zfp629, Zfp637, Zfp639, Zfp655, Zfp697, Zfp711, Zfp750, Zfp775, Zfp90, Zfr, Zg16, Zkscan1, Zkscan7, Zmym1, ZNF121,
ZNF160, ZNF205, ZNF226, ZNF233, ZNF274, ZNF34, ZNF395, ZNF397, ZNF429, ZNF561, ZNF593OS, ZNF606, ZNF627, ZNF665, ZNF724, ZNF780A, ZNF845, ZNF892, ZNG1F, Zscan12, Zscan2, Zscan21, Zscan5b, Zswim1
